Organism: Homo sapiens
Source: Harmonizome dataset Allen Brain Atlas Adult Human Brain Tissue Gene Expression Profiles
Set type: tissue
Association: gene-tissue associations by differential expression of gene across tissues
Measurement: gene expression by microarray

High expression (1035):
CYSLTR1, OR2M4, PTPN7, LOC100128816, ZNF587, SLC39A12-AS1, MORF4, SPPL2C, GNMT, MAP4K2, PRSS36, FRA10AC1, KIRREL2, LINC00852, GRHL2, TOLLIP, ENSAP3, DNAJC18, IL27, CFDP1, TNFAIP3, HIGD1A, MORF4L1, GOLGA2P3Y, EIF5,
MTERF1, ZSWIM7, FGL1, ZNF616, PAOX, APOL4, GABARAPL3, USP6, RFPL3, NHLH1, FAM24A, OR2L2, DUOXA1, CBX7, DCK, OR1J4, SLC18A1, HMCN1, MCF2L2, LOC643997, CLTRN, SUMO1P1, AFDN-DT, OR2L13, FAM168B,
TMPRSS9, LOC644006, ZNF215, NAP1L1, WDR4, SNRPC, CCDC73, ELFN2, PPA2, TEX29, DOCK3, ITIH6, TMEM89, LOC441124, OR52K2, PSMA3-AS1, PRR4, FABP1, PGAM4, EIF2S1, PAX8-AS1, SPATA31E1, GUCA1B, HLA-DQA1, ARPC3P3,
LY96, RRP15, KIAA1143, RFX8, TIMM21, ACTL8, OR6Q1, LCN6, LINC00937, EMC4, METTL21C, ATP5MC1P5, CHMP5, ANKRD20A12P, FCRLB, SLAMF1, DEFB123, LOC389834, LOC100289350, LOC650157, RPF2, SLC35B3, IL37, CXCL5, LRRC37A16P,
ZNF826P, WNT2B, SLC25A26, SPACA1, DRC4, BNIP3, LYRM7, MAPK15, MAIP1, LOC393078, LOC728327, CROCCP3, ESM1, SDHC, MNMIP1, CLDN22, CYCS, MTCH2, DCTN6, SOSTDC1, PCDHB17P, SLC10A3, KRABD1, NPBWR1, BCS1L,
HMGB3P27, MTIF2, TFDP3, LOC643438, RIMS4, SNX33, RNASE13, TTBK1, GAST, KANSL1-AS1, ASB18, ARTN, ANO1, CWC27, KCNJ15, KRTAP10-11, CALM1, COQ10B, LRRC20, OR2L3, EIF4A1P4, ZNF25, DDX18, LOC392352, SPMIP3,
PLD2, RNF222, RNASE6, SPAG7, EIF1B, TCP1P3, UGP2, ANKRD2, EFHB, PIP4K2C, HLA-H, RHO, FATE1, HMGB3P30, PLEKHG4, ATP6AP1L, SLC36A2, DNAH5, TSPYL1, SSU72P1, TAF1D, TULP4, C22orf46P, BORCS8-MEF2B, EIF4H,
NPAS4, USP17L8, HPF1, SPART-AS1, PRKY, KCNV2, XIRP1, LRRFIP1, CTAGE9, LOC442293, LOC100128775, SLAMF8, TPT1P13, ZNG1F, LCA5L, OXNAD1, FN3KRP, TMEM14EP, MRGPRG-AS1, AKR1B10P1, KRTAP19-2, HACE1, OR7G2, SLC22A1, PSMG1,
RPL26, RPL31, AMZ2P1, PAN2, ANP32CP, NACA4P, KRTAP4-11, FLJ38668, ZNF962P, PDCD4, C2orf76, NXNL2, TMEM177, ITGB2, LOC645181, POLR2K, LOC729739, TPT1P8, SAP30L, OAT, USP54, SPANXA2-OT1, ZCWPW1, ADAMTS7, UNG,
LOC493754, ZBTB8OSP1, ADAMDEC1, FLJ11292, FAM53C, NOP56P2, LOC729973, RP9, ZFP1, CZIB, ZNF18, LOC643387, MAT2B, SNRPGP15, LOC100286895, PPBP, GPR119, KRTAP12-2, TDO2, MARVELD3, LOC100128108, ICMT, MYO5BP2, ATP6V1E2, FAR2P1,
MAGEC3, SLC38A8, SLC39A13, VTI1B, FUT9, MCCC1, HOXC4, TFAMP1, ZNF737, IER5, UNC5CL, PPP3R2, GLB1L3, OR4A47, NDUFS2, LOC100286946, DSTNP3, ACTN3, FAM86C2P, BPNT1, FBXO10, ELP5, ATG10, HHIPL2, SNRPCP2,
SLC35E2B, COX5A, ILDR1, CYFIP1, BCL7B, TPTE2P6, UQCRHP2, EIF4E1B, PPIAP26, ORC6, HMGB3P24, HSFY1, BLOC1S4, LOC284441, STK4, ISLR, SMS, CCDC25, LOC387820, ERLEC1P1, ARL3, LOC402644, DAGLA, OR4D10, GGNBP2,
PDXK, RIPK3, DCAF8L2, EME2, SPANXN2, RAC1, TRUB2, KRT78, MCAT, TRIM49, UTP3, COX11, LOC729603, ZAN, HTATIP2, YDJC, FRMD4A, EFCAB5, GAR1, DDX43, RABL2A, FBXO33, TOMM22, FEZ2, SNRPD2P1,
CLEC4M, RPL26L1, SLC25A53, NIPSNAP3B, ZC2HC1A, POP4, ZNF730, SPINT3, ZNF99, APEX1, CD164L2, CPEB3, DNAJB14, LPAR2, ACSM3, ZKSCAN8P1, CCDC87, PEX10, LOC100130264, NDUFS5P7, CDKN2C, TBCC, KRR1, CHCHD4, KRTAP5-6,
MUC3A, LINC01116, KIF16B, TRIM23, ARMCX3, LINC00545, GSTA3, HMGCL, HORMAD2, PTMS, SDHD, PBOV1, PLK4, RAB1A, RTN4IP1, KRTAP13-1, VPS29, SPAM1, BRD7P3, CHCHD1, OR2L8, NAA20, TAS2R9, FOXJ3, SUN3,
WFDC12, NECAB1, RNF113B, UQCR10, ACTR6, B4GALT4, GOT2, TCAF1, RTCA, COQ4, PGAM1P5, UBA5, UBE2G2, PIN4, CFAP36, EXOC8, ZNF431, CAPNS2, OR6V1, H4C9, PCDHB8, PSMC1P4, HPS1, COX7A1, RCHY1,
LDHA, DUS2, SRF, GOLGA8CP, LOC344382, MRPS22, RAG1, MAPKAPK5, WDR41, DCTN1-AS1, TRIM49B, LAMTOR3, OR5T3, GLYATL1P4, ADAM8, POLR2J4, RSL24D1P11, HINT1, OR8J1, CIMAP3, MTUS2, GSTA2, SACK1D, PSMD6, EDEM1,
ODF4, NLRC5, KRTAP4-4, TMEM242, INE1, ANXA7, NHLRC2, PRB2, SUPT4H1, ATP6V1B1, LOC728637, NUDT9, SBNO2, ZNF648, SEC16B, ZCRB1, SENP2, IGF1, UQCRH, LOC646670, CAPZA2, C18orf32, ZNF208, CCDC40, SPEF2,
PTH2R, LOC732272, UBE2E3, LINC-PINT, AMN1, FFAR4, ATP5MG, MIS18BP1, MOAP1, LOC389895, PIGL, FGF12, LINC00334, CAMTA1, MRPL33, UQCRHL, SPRYD7, TMEM232, TNNC2, ELP3, LOC613038, SAV1, SPEM1, MFF, ZNF132,
TTC21A, RABL2B, ARHGAP39, ETV6, HEMK1, SATB2-AS1, HNRNPA1P60, TBC1D9B, SUPT7L, ATP5PDP3, TFAP2C, SGCG, ARF6, UBE2QL1, PTF1A, R3HDM2, COXFA4, GRIN3B, LOC339059, RFPL1S, DPM1, YME1L1, NAPRT, TCEAL6, CDKL3,
B3GNT8, CASP14, PPIAL4G, COPS7A, EIF3IP1, AGAP11, COX4I1, CLCNKA, VPS13D, H3C12, GNA14, CNOT7, THUMPD1, DLD, AHSA1, UBE3B, SFN, SEMA3A, WBP4, OGFR, ZNF728, SH3BP1, CCL3L1, NCKAP1, LOC341378,
GPR142, SLC30A7, MARCHF5, PFN2, MYCN, NFYB, SKIDA1, NEDD8, CD177, AURKC, LOC100132644, CLTC, WARS2, RHOXF1, PDCD10, ZMAT3, CCNB1IP1, HSD17B13, NOM1, LOC100289060, KLF3-AS1, TMEM245, FOXB1, CCNQ, GSKIP,
RB1CC1, PFKP, UQCRC2, PARK7, PXDN, CIBAR1P2, DENND3, RPS10P7, GOLGA6L9, ZNF496, LOC729887, KAT14, TM7SF3, ARMC10, SERINC1, TM2D1, GPR15LG, CCT6B, SERP2, PCDHA8, LY6D, GEMIN8P4, ANKRD20A7P, C1orf216, DYNLT2B,
SLC25A5, SUGT1P3, PWARSN, ELOC, TMSB4X, HEXIM1, LOC131055, UTP14C, TRAPPC13, NLRC4, CNTNAP3P2, OR2T1, LAMB3, FRG1BP, PTGS1, EPB41L4A-AS2, HLA-DQA2, A2ML1, NAPEPLD, SLC1A7, LOC100128164, YIPF5, KIAA0232, BMI1, LIF,
NDUFB2, PRPF19, NMRK1, ATP6V1A, MTRES1, ZNF85, ST13P4, OR1E1, DPP8, ATP5PB, OR6T1, LINC01551, EMX2OS, MTR, ARV1, PPM1A, TTC19, ANKRD20A13P, CR2, FTHL17, GABARAPL1, LTB4R, UBR3, CDC123, SLITRK3,
BOD1L1, CTAGE6, ATP5F1E, LOC90784, FAM120A2P, SELENOT, PAFAH1B1, AADAT, MEI1, KIAA0930, ECPAS, DPP4, UBE2M, HAUS7, MRC1, DNAJC9, SIGLEC6, OR6C2, PLEKHA3, RPL17P50, RPL23AP7, WASF3, NSA2, TMEM14A, OR7C2,
ATG5, PSMC3, GTF2H2B, CD28, P2RY4, MRPL24, VDAC1, MIR22HG, TMEM105, LOC342541, PP12613, RERE, FASTKD3, MYO9A, ZNF731P, NDUFAF5, OXR1, SBF1P1, CDKN3, SLC39A2, COX6A1, ZNF223, CTRB1, NASP, CTAGE10P,
RNMT, THAP5, MRPL30, NDUFA12, SNRNP25, CTAGE1, KDELR3, LOC728743, MICOS10, FLJ32790, DOHH, TPM3P9, LOC729680, CAPRIN1, GREM1, FUT5, EAPP, NUDT12, BNIP3L, MOB4, SRSF8, MCTP2, RTN4RL1, PSORS1C1, LACTBL1,
PLEKHA2, LINC00479, CCL3, PPP1R21, FOXK1, SLCO4A1, EID2, ZNF117, ALOX15, KRT32, CFAP263, LINC00342, CFAP74, CASQ1, ST6GAL1, LRP5L, GSTM5, CSTF2T, RSRC2, PCDHB6, NDUFS5P2, BORCS8, SNRPB2, LRRC75A, KCNK6,
CAMK2G, ATP5F1EP2, ZNF43, LOC644450, RABEPK, RNF214, PSMD3, DDX4, TASOR2, MTLN, ZNF214, SULT2B1, RPS6KA2, SBSN, RMDN2, RPSAP52, TSLIG1, TBL1XR1, RPSA, PSMC6, MAGOH, KRTAP4-1, GCSH, CFL1P1, KLF14,
NAPG, EMC1, CKS2, UBE2E2, ZNF738, SAP18, MRFAP1, KIF5A, APOOL, CWC22, TMEM244, CCNDBP1, SEC63, MICA, ALG1, SKIC8, QRICH1, RETREG3, RPL36A, NME5, MAPT-AS1, CAPN14, HDDC2, FLJ43681, H4C2,
RINT1, BORCS7, LOC644563, CEACAM20, PLS1, OPN1LW, PRR20A, TCFL5, PLEKHA1, OCIAD2, PIP5K1P1, RPS14, INSM2, TRIM35, KHDRBS3, NT5C3B, NUDCD2, WDR27, STKLD1, OR10A4, TEX30, HTR1F, DNAJC7, TEX46, ANGPTL8,
LOC729164, RAD51AP2, PRSS55, KRT7, GOLGA6C, LRRC43, HENMT1, NDUFB4, PIGK, CSNK1A1L, CDH1, LRG1, APOL1, PJVK, LOC100129104, UBE2NL, NIF3L1, DBH, MCM4, CENPC, FNDC11, CPA4, PAX8, CYP20A1, EPS15,
ITGB3BP, ZNF479, OR2M5, EEF1A1P32, TIMM29, MALSU1, PAIP2, HLF, RAMAC, SMCR8, GLIDR, ZFTA, KCMF1, ADD3, FAM163A, MPHOSPH6, CMC2, MEX3D, SDHB, MRPS18C, RPS26, TOX, LGMN, COPS4, ADRB3,
SPMAP2, SRSF12, LAX1, LRCH4, WWC2-AS2, LOC392196, MPP1, ISCA1, LYRM1, SMKR1, CHCHD7, TTC16, NORAD, SDCCAG8, C17orf100, SLC4A7, PIGY, DHRS11, SLC4A1AP, IFTAP, NME1, GOLGA2, PMPCB, MSL3B, ZNF56P,
CNPY2, ECM1, GPR132, CCL25, FAM174A, CEP85, RAPGEF5, PCMT1, SLC16A7, DPY19L1, INTS7, CASTOR3P, MOGAT2, UBE2N, SMAP2, MAP2K1, MAGEF1, VWA3A, SYDE2, HMGB2, AHSA2P, ZNF595, FBXW2, MDGA2, ARPC3,
CHIC1, PF4V1, CHAF1A, HOXD9, ITGAE, KLHDC1, TUBA8, LONP2, PGPEP1L, KRTAP4-12, HPRT1, OGDHL, GABARAPL2, KRTAP5-4, TATDN1, SPATA2, UFSP2, ZNF319, MRPL51, LOC284825, GGPS1, GPR37, RRH, NPY4R, C6orf132,
CREBL2, VEGFD, TLCD2, IGFBP2, UQCRFS1, CD47, TPT1P4, FYRD1, MMP25, TOMM20L, MAP2K5, KIF9, IPCEF1, PWAR5, KIAA1191, S100A8, ADGRG5, TMEM183A, IL6, SPIN2A, UTP25, SIRT3, PCDHB3, H1-6, COX7A2,
ZNF649, SEPTIN7P2, AIDA, CHMP4A, CD1B, VSIG2, RBM3, IER3, TNMD, LRRC14, MYSM1, SWSAP1, GSTO1, PSMC5, LCE3C, TOMM7, MRPL22, CYP1A2, MRPL9, MYBBP1A, VRK1, XKR9, LOC729222, UBE2K, NDUFB6,
TRUB1, ZNF786, SLC22A7, SLC25A25, CISD1, TNF, DNASE1, KRTAP10-5, TSNARE1, RETREG1, ALX3, LINC01106, RAB4B, LUZP1, MAP1S, LOC401242, CTDSP1, CD19, MRAP2, TERF2, LOC390282, IQCB1, PPIH, LOC644135, TPRXL,
TSNAX, IQSEC2, RPRD1A, KCNJ8, AEBP2, UTP18, UTY, GOT1, PRB4, CCT6A2P, GLRX2, LMTK2, SUMO1, GTF3A, HCFC2, PAQR7, ZNF880, LOC284648, ZNF727, JMY, DUS1L, SENP3, CD244, LOC100131564, DYTN,
CEND1, GPR32, NME2, LYSMD2, SLIRP-OT1, SLC25A5-AS1, HNRNPCL1, PITHD1, STX16, ZBBX

Low expression (554):
CCNA2 LAMA5 FCGR3B ARVP6125 LCN1 LIMD1 CBLN3 TBX3 SPIC MTTP MED4 CCDC157 NFATC2 FMO5 LILRB2 SERPINB9P1 OR4C12 CCDC13 NR6A1 SLC19A1 ADPRH UBE2J1 RBM42 PLEKHF2 TBC1D10C
CCNB2 FKBP10 HBG2 ZNF860 LOC388849 PLD6 RSPH14 CHPF NRN1L GZMA LDLRAD2 CWC15 SPOUT1 LCN9 HSF1 PRMT6 HAPSTR1 DDX31 RPN2 ARHGAP30 OR4K1 SETMAR PROSER2 ETFBKMT TRIP10
TTC12 BTNL10P CXCL8 KLKB1 APRT OBSCN-AS1 SCML4 SOX30 SCUBE2 FAM174C SEL1L2 ICAM1 LOC391322 COX15 LRRC46 MIA NCR1 COL3A1 AMDHD2 LRP5 CNGA3 MPO FAM201B PDE3A ST20-AS1
OR4P4 ZNHIT1 NTF3 LINC02076 SLC25A21 SLC6A4 C1QTNF9B KNCN GPA33 SORD MTRR PTCH1 APOC4 MXRA8 EGF GPRC5D FGFBP1 PRSS45P CRYBG1 POLE ZBTB5 FAM74A1 PAX2 POFUT1 OR4F21
SPMIP9 MSTN LRIT1 BMP5 CT55 NAMPT GHRH MMP14 PPP1R13L MC3R SAMD9L PRR5-ARHGAP8 VWA5B1 DKFZP434A062 SBSPON VPS37D LRP1 HBA2 DYNAP GLI2 OR2A20P PGK2 TMEM207 SPDYA GNLY
FOXD2 FREM3 ATP4B C1QTNF8 GPR35 SMCP SLC16A3 AVPR1A VRTN OTOP3 PITX2 SOX14 BANF1 RPS26P11 GLI4 RNASE4 FGF21 CLDN23 PEX6 GALNT3 SLC52A2 EVI5L MARCO DEFA5 SLC22A6
PLEKHH2 CD48 PGM5-AS1 KRT34 RAB20 ARSB CTSG SLC17A3 PTPN23 CEACAM4 POPDC2 METRNL CCDC178 FPGT RIPK1 DUXA FETUB RP1L1 GPSM1 REEP4 BGN SMURF2 HHIPL1 PRICKLE3 NPY6RP
KDELR1 GPR31 NCSTN CCNJL KLRB1 SFRP5 DNAAF3 TMEM164 PHKA2 CLEC11A SIAH3 HSPB7 TYR CDK2 TGIF1 OR8H3 IDO1 LOC401913 LGALS13 SHPK LPO XKRX SHC1 ZNF367 PGR
FGF23 AXL TULP3 GATA2 CRYBG2 DUX4L3 DYRK1B HBA1 BTNL8 PDE5A TGFB1I1 WNK4 UBD GDPD4 ZNF229 FBLIM1 OS9 PROC KPNB1 RRP7BP MYF6 CNOT12 DNAJB13 MGMT ERBB2
CENPL COL6A2 LIPT2 SLITRK6 SAMD11 GCGR CUBN ZDHHC1 IMPG1 PGCKA1 TCF7L1 MAGEA12 LSMEM2 ATF5 GMEB2 PRR23A GAPDHS EDDM3A SELENON PSG11 ZBTB46 C19orf48P NECTIN2 GABRR1 BRF1
RANBP3 OR6N1 MYL11 KLRC1 APOBEC3G ACOT11 CRIPT SPINT1 FAM120A ADAM15 LLGL1 DMBX1 VN1R2 SKOR1 ARHGEF35 KIF7 PDGFB IRF6 RCC1 COQ2 OSM FKBP15 MB LINC02078 HBG1
DKC1 CACTIN RIPOR3 MAGEA5P NPFFR1 GPRC5C MTCP1 TPPP2 GTF2I TCN2 GLYCTK MUL1 CTU1 FBXW8 NPRL3 C3orf52 NUTM2E PCDHGC3 DLEU7 NANP PLA2G12A LOC100287590 APOBEC3B COL4A3 AJM1
MSX2P1 COL6A5 STMND1 THAP1 TRDN HS3ST3B1 MPZL1 CALCB PLSCR5 SCYL2 OR2A9P GPC3 LOC151174 ZIK1 EMILIN3 F2 AMBP ZNF772 MASP1 SGMS2 BATF BRD10 SP4 GALR2 GCAT
MARVELD1 RPP38-DT RRP7A FBH1 CCDC196 PRSS30P SEC61A1 FAM216B ZNF790 LCN12 SAFB2 RD3 CD69 SIGLEC7 LAMB2 KLF4 HOXB9 TARP NAA40 INTS14 DNAJC3 RHOB DNAI2 NRDE2 TEKT3
ARMC5 BARX2 METTL15 SIGLEC11 METTL16 C22orf42 C19orf53 SDR39U1 N4BP1 TMEM115 LINC03042 FRG2C ZNF592 RNF10 RNF38 TMPRSS7 CLUL1 SAC3D1 ALG3 TSKS ADAM29 COL1A1 ZNF701 APOBEC3D POLR2L
HTR1D SYCE3 ANO8 LINC00472 IL7 SPANXN5 COL4A4 DENND2C SMIM30 CSKMT UBL4B TGIF2 SLC26A2 ADRA2B STIMATE QRSL1 LINC01560 ZMYND10 SPRED3 DDX59 TCF3 NFATC1 C1orf54 SMOX LPAR4
GRIN2C OR2A12 LILRB5 P4HA3 NDST4 RNF135 ASPG HCAR1 NDNF KRT1 EPPK1 GATC PTBP1 ARIH2OS RBMY1A1 DCAF4L2 FAM234A DEFB130A ZNF174 PHF7 HCAR3 UTP23 STK38 TRAPPC3L WDR55
SLC28A1 MTOR LINC01144 RNF139 THAP8 DEUP1 OGN PTTG1IP SLC29A4P1 SMO SLC10A1 PSME1 OR7A10 EPHX1 CHST14 RIPPLY3 EFNA4 COL6A6 PROX2 C1orf56 ACSBG2 ALDH16A1 ADGRG2 MAGEC2 ANO9
PLEKHA7 VIL1 EML3 MYOZ1 DRD3 ALDH9A1 ZNF610 HDC CHRNA9 SLC12A9 SAMD1 LRRC8A SRPK3 LINC00615 RBMY1A3P FLJ33534 M1AP OR52E8 PLXNA3 H2BC6 H2AC7 ZNF30 GLB1L POM121L4P TFPI
NOD1 SCN11A FTH1P14 ZNF252P-AS1 MSH3 PIK3C3 ADIG TGFBI TTLL10 NR0B2 KRT17P5 NUP43 GAL3ST2 OCLM SERPINH1 TZMP1 CETP SPINK6 GZMH CCL5 PELP1 CCBE1 VESTAR LCOR NFKB2
HMGB1P1 PGF RIN3 C3orf70 LIN28A RECK POU5F2 TM9SF1 SCN5A AGFG2 PRTG BTBD17 LOC100132356 NOBOX CFAP47 FAM124B CCDC102A UBE2R2 TOR4A HMGB4 LOC729458 TMEM213 ACVR1 LOC100287015 DISP1
LINC00471 OAS3 LINC00926 DPEP2 SLC2A4 TRIL PARD3B ASB9 UTP20 LINC01548 LEFTY2 LOC100128361 ABL1 ZNF572 DNASE1L3 FAM43A MINAR2 FAABTP KLHL14 SH3BP2 GABRE IL17C CHRNA6 CLIC3 OTP
JMJD1C-AS1 HOXA7 APC2 SLC39A1

Set: paracentral lobule, posterior part, left, lateral bank of gyrus
